postsynaptic Golgi apparatus (GO:0150051)
Rattus norvegicus, miEAA, GO Annotations indirect mature

microRNAs (1):
rno-miR-206-3p
